Organism: Mus musculus
Source: miEAA, GO Annotations indirect mature

microRNAs (7):
mmu-miR-3097-3p, mmu-miR-340-5p, mmu-miR-3473d, mmu-miR-509-5p, mmu-miR-544-5p, mmu-miR-674-5p, mmu-miR-717

microRNA set: C-terminal protein methylation (GO:0006481)
